Set: moxestrol
Species: Homo sapiens
Database: Harmonizome dataset CTD Gene-Chemical Interactions
Description: A 3-hydroxy steroid that has formula C21H26O3. (Chemical Entities of Biological Interest Ontology, CHEBI_34857)
Link: http://ctdbase.org/detail.go?type=chem&acc=C011310
Set type: chemical
Association: gene-chemical associations by manual literature curation
Measurement: association by literature curation

Genes (7):
ESR1, ESR2, IL1B, PRL, SERPINB9, SHBG, TFF1
